Organism: Rattus norvegicus
Source: Gene Ontology annotations
Aspect: molecular function
Evidence codes: IBA biological aspect of ancestor; IDA direct assay; IEA electronic annotation; ISO sequence orthology; ISS sequence or structural similarity

Genes annotated directly (6):
- Mindy1 (MINDY lysine 48 deubiquitinase 1): enables, ISS; IEA; ISO
- Nploc4 (NPL4 homolog, ubiquitin recognition factor): contributes to, IDA PMID:12847084
- Rnf31 (ring finger protein 31): enables, IBA
- Ubxn1 (UBX domain protein 1): enables, IBA; ISO
- Ufd1 (ubiquitin recognition factor in ER associated degradation 1): enables, ISO
- Zfand2b (zinc finger AN1-type containing 2B): enables, ISO

Genes annotated directly: enables, IEA; ISO (4):
Ikbke, Mindy2, Ubqln4, Vcp

GO term: K48-linked polyubiquitin modification-dependent protein binding
Binding to a protein upon poly-ubiquitination formed by linkages between lysine residues at position 48 in the target protein.
Identifier: GO:0036435
Parent terms: is a polyubiquitin modification-dependent protein binding
